Organism: Caenorhabditis elegans
Source: WormEnrichr library Phenotypes WormBase 2018
Set type: genes associated with a phenotype

Genes (85):
21ur-14100, 21ur-2262, 21ur-4260, 21ur-4646, 21ur-5158, 21ur-7268, 21ur-8078, acc-4, acd-5, acr-7, asic-1, C38D9.2, dop-4, dpy-20, egg-5, egl-1, egl-10, egl-11, egl-13, egl-14, egl-15, egl-17, egl-23, egl-24, egl-31,
egl-37, egl-47, egl-49, egl-5, egl-50, egl-6, egl-7, egl-8, F54E4.4, flp-1, flp-13, gar-2, gly-2, gon-2, gpa-2, hcf-1, ins-18, ins-2, ins-25, ins-27, ins-3, ins-4, jnk-1, mec-10, mod-5,
nca-2, nlp-1, npr-10, npr-12, npr-20, npr-9, pkc-1, rab-3, sma-2, sma-3, snf-5, sng-1, T14B1.1, unc-1, unc-101, unc-103, unc-108, unc-116, unc-122, unc-14, unc-30, unc-31, unc-44, unc-55, unc-60,
unc-68, unc-69, unc-76, unc-77, unc-79, unc-8, unc-80, unc-86, unc-89, unc-98

Gene list: backward point velocity decreased WBPhenotype:0002324
